GO term: male germ cell nucleus
Species: Rattus norvegicus
Database: Gene Ontology annotations
Description: The nucleus of a male germ cell, a reproductive cell in males.
Identifier: GO:0001673
Synonyms: male germ-cell nucleus
Parent terms: is a germ cell nucleus
Aspect: cellular component
Evidence codes: IBA biological aspect of ancestor; IDA direct assay; IEA electronic annotation; ISO sequence orthology

Genes annotated directly (5):
- Kif6 (kinesin family member 6): located in, IDA PMID:11870094
- Ran (RAN, member RAS oncogene family): located in, IDA PMID:11870094
- Sycp1 (synaptonemal complex protein 1): is active in, IBA | located in, ISO
- Tcfl5 (transcription factor like 5): located in, IEA
- Tnp1 (transition protein 1): is active in, IBA | located in, IDA PMID:2820847

Genes annotated directly: located in, ISO (28):
Hist1h2al1, Blm, Rpa1, hist1h2ail2, Hils1, H2aj, H2ax, H2ac21, Hist1h2ai, Sycp3, Actl7a, H2ac23, Hist1h2af, H2ac20, H2ac4, Trip13, Hist1h2ac, H2ac25, LOC100910554, Mlh1, Hist1h2ah, H2ac18, H2ac10, Hist1h2an, Hist2h2aa2,
H2ac12, Mlh3, H2ac1

Genes annotated directly: located in, IEA; ISO (6):
- Stag3 (STAG3 cohesin complex component)
- Terf2 (telomeric repeat binding factor 2)
- Rec8 (REC8 meiotic recombination protein)
- Topbp1 (DNA topoisomerase II binding protein 1)
- Actrt3 (actin-related protein T3)
- Hspa2 (heat shock protein family A (Hsp70) member 2)
